Relations of Homo sapiens PJA1 in MSigDB transcription factor motif sets, through Pathway Commons

PJA1 has its expression controlled by EGR1; EGR4; FOXF2; MAZ; PAX4; VSX1.